# Fetal Development-L1-Ductal Cells

Organism: Homo sapiens
Source: Enrichr library Azimuth 2023
Set type: marker genes of a cell type
Resource: https://azimuth.hubmapconsortium.org/

Genes (9):
ATP1B1, CFTR, JUN, SPINK1, CLU, H3-3B, SLC4A4, FXYD2, DLK1
